cellular response to cAMP
Canis lupus familiaris, Gene Ontology annotations

Any process that results in a change in state or activity of a cell (in terms of movement, secretion, enzyme production, gene expression, etc.) as a result of a cAMP (cyclic AMP, adenosine 3',5'-cyclophosphate) stimulus.

Identifier: GO:0071320
Synonyms: cellular response to 3',5' cAMP; cellular response to 3',5'-cAMP; cellular response to adenosine 3',5'-cyclophosphate; cellular response to cyclic AMP
Parent terms: is a response to cAMP; is a cellular response to nitrogen compound; is a cellular response to oxygen-containing compound
Aspect: biological process
Evidence codes: IBA biological aspect of ancestor; IEA electronic annotation; ISS sequence or structural similarity

Genes annotated directly (4):
- AQP1 (aquaporin 1): involved in, ISS; IEA
- CFTR (CF transmembrane conductance regulator): involved in, IEA; ISS
- RAP1A (RAP1A, member of RAS oncogene family): involved in, IBA; IEA
- RAPGEF2 (Rap guanine nucleotide exchange factor 2): involved in, ISS

Genes annotated directly: involved in, IEA (20):
- AANAT (aralkylamine N-acetyltransferase)
- AHR (aryl hydrocarbon receptor)
- AKAP6 (A-kinase anchoring protein 6)
- AQP8 (aquaporin 8)
- AQP9 (aquaporin 9)
- CRHBP (corticotropin releasing hormone binding protein)
- DMTN (dematin actin binding protein)
- HCN1 (hyperpolarization activated cyclic nucleotide gated potassium channel 1)
- HCN2 (hyperpolarization activated cyclic nucleotide gated potassium and sodium channel 2)
- HCN3 (hyperpolarization activated cyclic nucleotide gated potassium channel 3)
- HCN4 (hyperpolarization activated cyclic nucleotide gated potassium channel 4)
- INPP5K (inositol polyphosphate-5-phosphatase K)
- ITPR2 (inositol 1,4,5-trisphosphate receptor type 2)
- KCNQ1 (potassium voltage-gated channel subfamily Q member 1)
- PDE2A (phosphodiesterase 2A)
- PKD2 (polycystin 2, transient receptor potential cation channel)
- RAPGEF3 (Rap guanine nucleotide exchange factor 3)
- SLC5A5 (solute carrier family 5 member 5)
- WT1 (WT1 transcription factor)
- ZFP36L1 (ZFP36 ring finger protein like 1)

Genes annotated directly: involved in, IBA (4):
- CRTC1 (CREB regulated transcription coactivator 1)
- CRTC2 (CREB regulated transcription coactivator 2)
- CRTC3 (CREB regulated transcription coactivator 3)
- LOC119864477 (CREB-regulated transcription coactivator 3-like)
